Gene list: regulation of cardiac chamber formation (GO:1901210)
Species: Danio rerio
Database: FishEnrichr library GO Biological Process GeneRIF Predicted zscore
Set type: genes predicted for the term from their co-expression with genes already linked to it

Genes (97):
actc2, actn2b, ajuba, akt2, alcama, alcamb, amotl2a, arf1, asic4b, bmp10, cad, cdh2, cdkn1ca, cdx4, cemip2, cers2b, ctnna1, dag1, dtnba, dusp6, efnb2b, ephb4a, ewsr1a, fbn3, fezf2,
fgf3, fgfr1a, foxc1a, fzd7a, gar1, gata4, gata5, gata6, gbx2, gnrh3, greb1, hells, her8a, hes3, hspb11, hspb7, igf2bp1, inppl1a, itga5, jam3b, kcnh6a, lamb1a, ldb3a, lrrc39, mcamb,
meox1, metap2b, mical2a, msrb3, mustn1b, myf5, myh10, myo18ab, nog1, nolc1, nppa, nppb, pard6gb, pes1, pitx3, plxnb2a.1, popdc1, popdc2, ppp2r3a, prpf8, qkia, rax, rbm24a, rnf207b, rock2a,
ror2, sec31a, selenon, six3b, smad1, smarca4a, smo, sulf1, tbx20, tfap2a, tgfb2, tnnt2a, tpm4a, trim63a, unc45b, utp25, vangl2, vclb, wnt5b, yap1, ybx1, zeb1b
